Organism: Homo sapiens
Source: Human Phenotype Ontology gene annotations

Genes with this phenotype in their diseases (10):
- ARSG (arylsulfatase G): Usher syndrome, type 4 (OMIM:618144, 5/5)
- CLN3 (CLN3 lysosomal/endosomal transmembrane protein, battenin): retinitis pigmentosa 101 (OMIM:621548, 1/1)
- FLVCR1 (FLVCR choline and heme transporter 1): posterior column ataxia-retinitis pigmentosa syndrome (OMIM:609033)
- HGSNAT (heparan-alpha-glucosaminide N-acetyltransferase): retinitis pigmentosa 73 (OMIM:616544, 4/6)
- IDH3G (isocitrate dehydrogenase (NAD(+)) 3 non-catalytic subunit gamma): retinitis pigmentosa 99 (OMIM:301148, 1/5)
- RLBP1 (retinaldehyde binding protein 1): Newfoundland cone-rod dystrophy (OMIM:607476, 8/26); Bothnia retinal dystrophy (ORPHA:85128, occasional)
- RP2 (RP2 activator of ARL3 GTPase): retinitis pigmentosa 2 (OMIM:312600, 4/25)
- RPGR (retinitis pigmentosa GTPase regulator): retinitis pigmentosa 3 (OMIM:300029, 1/5)
- TRNT1 (tRNA nucleotidyl transferase 1): retinitis pigmentosa and erythrocytic microcytosis (OMIM:616959)
- UBAP1L (ubiquitin associated protein 1 like): Zeitz-Han retinal dystrophy (OMIM:621558, 1/1)

Phenotype: Ring scotoma
An annular field defect centered on fixation.
Identifier: HP:0030529
Synonyms: Annular scotoma
Parent terms: is a Scotoma
